Disease: developmental and epileptic encephalopathy 71
Species: Rattus norvegicus
Database: Alliance of Genome Resources disease annotations
Description: A developmental and epileptic encephalopathy characterized by early neonatal refractory seizures, respiratory failure, structural brain abnormalities and cerebral edema, with death within weeks after birth that has material basis in homozygous or compound heterozygous mutation in GLS on chromosome 2q32.2.
Identifier: DOID:0112207
Synonyms: DEE71; early infantile epileptic encephalopathy 71; EIEE71; glutaminase deficiency with neonatal epileptic encephalopathy
Parent terms: is a early infantile epileptic encephalopathy; is a autosomal recessive disease; is a developmental and epileptic encephalopathy; is a neonatal respiratory failure
Evidence codes: IEA electronic annotation

Associated genes (2):
- Gls2 (glutaminase 2): implicated via orthology, IEA based on Gls (Dme)
- Gls (glutaminase): implicated via orthology, IEA based on GLS (Hsa), Gls (Dme)
